Set: Midbrain trigeminal nucleus
Species: Mus musculus (genes given as human orthologs)
Database: Harmonizome dataset Allen Brain Atlas Adult Mouse Brain Tissue Gene Expression Profiles
Set type: tissue
Association: gene-tissue associations by differential expression of gene across tissues
Measurement: gene expression by in situ hybridization

High expression (448):
PPEF1 MAOA SLC6A2 USP34 CBFB RLIM OVGP1 STBD1 SMAD9 S100A13 HMGCLL1 LARP4 ATXN10 SCGB3A1 PPP2R2D CLEC12B SEC23A UGT1A6 SCRT2 DBH HEATR5A ASGR2 EEF1E1 RPA2 PHF1
RAC3 S100A9 H2BW2 EPB41L4A NQO2 MYO1E MCAM C8G SYTL1 NMNAT1 C6orf163 PDCL3 PCGF5 CCDC51 SPX LLGL1 ALG10 NT5C1A METTL16 CYSRT1 JAG2 TMEM117 MAPKAPK3 ITGA8 RRAGA
C1QBP PRKAR2A TAF4 FIGNL1 CFAP410 PRKN USP9X TMED10 PPARGC1A FAM120C PANX1 COMMD9 CLDN23 DRG1 NUP35 SPATA33 CACYBP USP14 KCNK18 S100A8 PLXNA1 KCNJ1 MIEN1 RPL13A LIPF
MRPL41 RAB33B SPACA3 OSGIN2 FYTTD1 DOCK11 VEGFD SPECC1L MKRN3 DNAJA3 ATP5MF-PTCD1 MFN2 METTL4 TTC23L FTO EYA3 CFL2 IGSF5 METTL27 ACADL HM13 TMEM252 PSMC2 BTNL9 PTOV1
WASHC4 HCFC1R1 IREB2 TSPAN12 TRIM36 HPSE MNX1 FEN1 IL12A CIAPIN1 COASY TRIM7 SUSD3 TRPV6 PGM1 MYBPHL PIEZO2 SHISA5 SCO1 SLC35E3 HYPK RARS1 C8orf58 SERF2 E4F1
SALL1 DTL SOX9 UNKL AMIGO3 GNPNAT1 TUFT1 PM20D1 DGUOK KIDINS220 USP5 EEA1 MSANTD1 CCT4 DNAJB14 SMG6 NR0B2 RNF113A RTKN2 CCDC17 MRPS7 SAE1 PLAA NPLOC4 SLC9B2
OVCH2 SSR2 PEG3 EYA2 IFTAP VPS29 PAIP1 TAS2R60 ITPKC ZNF471 SLC29A2 WNT6 SGCB PCBD1 FGFR1 MRPL33 SCML4 PAPSS1 TSPAN6 NGFR HCRTR1 GTSE1 TECR ARRB2 EIF4E2
CLK3 ARL8A RPS26 FANCM TCAIM SFXN4 EIF4A2 PLPP4 EIF1AX AMN1 PAFAH1B3 AKR1C3 ARMCX6 FDX1 CAND1 KLF14 TYSND1 TMEM59L SP1 AVIL GSDME IDI1 RBPJ LIMS1 DMXL1
SYMPK AVL9 ZRANB3 CACNA1B JAK1 INSC PLEKHN1 ADNP RGS17 ORC4 PTRHD1 TMX3 FAM185A SHLD1 ACP1 TECTA DMGDH GKAP1 SEPTIN2 UGT2A2 TIMM17A NDUFC1 ACSL1 NAE1 C5orf15
PRR14L MAP3K2 PREPL PCDHGC4 ENPP4 RPS18 IDH1 STOX2 LARP4B TMIGD1 PTGR2 LTF KLHL38 FAM3B DNTTIP1 NAGLU CRYGD SCOC CEPT1 LRSAM1 NME2 SLC35A3 XPO6 ZNF688 WDFY2
SC5D TMEM151B TMCO6 C8B TBXT TCEANC2 B3GAT3 S100A10 DTX3L POLR2M KRT16 DPM2 HSPE1 NSG1 RAB39B TRIM23 SLC37A4 UQCRFS1 VAMP4 TNKS HSDL1 YBX2 COPRS PAIP2 SLC10A3
OVOS2P LTBR PSMB9 CREBRF KLK14 STAB2 ASPSCR1 MAP3K4 GHDC ZMAT2 PTGES3 PAK4 NAP1L5 CGREF1 PRKAR1A MTO1 ZNF106 MPLKIP TM9SF2 TEX35 MRGPRE HOXA6 CEP170 TSR2 KLHL9
RAB2A MOSPD2 CD151 HNF4G ZNF143 SEPHS2 KANK4 NANOS3 UBFD1 FAR1 RPS11 TTLL10 HPS3 MRPS33 MMP13 MARF1 PFDN4 CENPC RNF19A MAP1LC3A IHH TSEN15 MAPT NXPE3 DHX36
COPG2 EHD4 PAQR5 PFDN1 MOAP1 SMG8 MVD S1PR3 GRHL2 NPHS1 PPP3CC CALCB GPR176 PPM1J YRDC TTC9C PSME2 FAABTP SETD1A MRPS15 TTC16 BTBD2 GRM8 ASH1L PCYT1A
ECM1 TFIP11 RABGAP1 CDV3 NUB1 PPP2R2A LRRC58 DDC SLC10A4 BEAN1 NSDHL ISYNA1 UBE2U CORO2A CASQ1 CRPPA RPS4Y1 KRT34 PHLPP2 HERC2 PIM2 ZNF367 NUP205 KLHDC2 GPI
ARMC6 TIMM9 ZNF804B MARCHF8 GSTO1 PTP4A2 LRRC3C CBL RCAN3 EDEM3 FUT9 CPNE3 WDR11 COX17 MAGEB5 WDPCP DEGS1 WNT4 WNT2 OXSR1 NPAS1 TMED3 PCDH10 PLEKHH2 USP35
GPR156 AIMP1 SKAP1 COA3 FNDC8 SVOPL C1RL PDE6B EXOSC1 CDCA2 GSK3B ATP11A CAMSAP1 LOC101928991 IARS2 TICRR MRPL9 NEK7 LAMTOR4 OPRL1 LRRC24 TCP11X2 SQSTM1 ZNF274 ESF1
MUS81 AS3MT KCNB2 EIF4E ZCCHC2 SQLE UQCR10 CLN6 ANGPT4 MRPL57 KLHL6 GMPR2 RBMS3 FOXJ3 ENTPD6 CCT6A CEP85 TMEM135 C8orf82 RABEP1 TRAPPC4 SLC7A7 IRX4

Low expression (319):
CINP, PSMB8, TRIB3, PKN2, HS1BP3, UQCRQ, SLC35D4, HABP2, FANCE, RSPO3, TMEM181, TRPC7, ESS2, ZMAT5, GRAP2, CLDN6, ZDHHC6, COL19A1, HGFAC, VPS16, RMND5B, EDDM3B, SLC44A3, SLC6A19, CCNB1,
AP4M1, HIVEP2, COL22A1, TICAM1, STMND1, SAA1, CTNND1, IL2RB, DERA, FHIT, MMP21, TERB1, SH3YL1, ASB6, FMO1, RYR1, TMEM185B, SYPL2, DNAH11, VASH1, COA8, BDKRB1, MPZL2, INMT, CLCA1,
A4GALT, KLHL3, KDM8, CD96, RETN, TAAR6, ISX, MPG, DEFB116, SMTN, COLEC12, BCAT2, GBP7, NEMP1, FLI1, RCN3, PELI1, ALX1, C1QTNF9B, CRP, CCHCR1, UGGT2, SLFN5, KMO, IL34,
FGFBP3, AUP1, BNIP2, FJX1, PRSS23, RSPO4, CD37, C1orf54, CFB, ROR2, MYBPC2, CRIPTO, ZBTB33, MID1IP1, DCTPP1, DUOXA1, IL18, TNFAIP2, RNF40, EXO5, ABHD12B, MFRP, HOXC12, ZNF616, PLEKHG6,
DCXR, MAML3, LGR5, PDGFD, TRPM6, ITM2B, FAM171A2, PIK3R1, HOXA7, ZNF507, KMT2C, RMND1, RNF167, SCNN1A, CIAO3, MFAP2, L3MBTL3, LIN9, SENP3, MUC15, ZNF346, OR51B6, ARX, HINFP, UGT2B10,
DNAJB11, SH3BP5, FXYD5, SCGB3A2, NAA20, CTC1, LRRC40, MCM3, CNOT1, MKLN1, PEX11A, LRP5, DMBT1, TMEM258, WDR36, PNMT, ABTB2, LPAR5, HLF, ADAMTSL1, HK3, LMO7, ANGPT2, USP49, NOP16,
SVBP, TIPE1, C19orf67, PLEK2, VIL1, OSGIN1, CXCL13, EEFSEC, TFPI, DCDC2, BSPRY, NXNL1, LECT2, NFE2, POLR3G, OR10P1, RHOBTB2, FBXO8, EGFL6, SEC63, PIERCE2, LPAR3, MELTF, LYG1, FBXO6,
NLRP5, ZNF608, USP21, TAP2, EEPD1, LY6G5C, OTUD6A, SLC14A2, ANKRD34A, LAIR1, GGT1, SPIC, ASPH, CCN4, TCL1A, PPP1R9B, LRRC25, MANSC4, MDFIC, MRPL27, TICAM2, ADPGK, MBL2, ATF7IP2, FOXR1,
MNMIP1, SH3BP1, GPX8, PPEF2, NFU1, SLC66A1, HNF4A, SLC25A32, KL, PIP5K1A, SURF6, SUSD6, THAP2, SCUBE3, ILF2, TMT1B, CMSS1, TAF7L, NDST1, RBM19, NAT8, MGME1, PHF7, NEUROG2, CBLC,
SFSWAP, TRAT1, OR52I2, FHL5, PIGW, OR11L1, EGR4, WIPF1, ZSWIM1, SNTA1, PDC, ELAVL1, GSC, GFPT2, CDK11A, KCNQ1, BOC, RBM39, SIPA1L1, CFAP52, ARG1, ZNF865, TMA16, CRACR2B, ZNF613,
PANX3, IGSF21, GP6, CALML5, DYRK1B, MATN2, ZFYVE1, ICAM2, LLGL2, SPATA6, CTDSP1, ANKRD2, SNED1, SH2D4B, DPT, CIMAP1A, MB, ANGEL2, ZCCHC24, AQP7, FGF8, POMK, PTPN4, ILK, ZNF697,
ANKMY2, TAS2R46, RAD51AP1, MGAT1, C9orf40, AP5M1, CXCL17, UNK, SEPTIN14, GASK1B, CNGA1, UGT1A3, CRY2, YAP1, SLC1A2, ANPEP, FLVCR1, SHANK2, CDH1, COL4A3, SNRPA1, GNMT, GMNC, PAN3, RASAL2,
FGD2, ADGRA2, MFSD2B, LAG3, PLEKHF1, DPEP1, TOP3B, ARMC7, SPAM1, DCLRE1A, AREL1, PTPN6, DUSP6, FAP, MMRN1, PLAT, UGT2B7, EGLN1, PRDM14
